Organism: Homo sapiens
Source: Enrichr library Jensen COMPARTMENTS
Set type: proteins located in a subcellular compartment
Resource: http://compartments.jensenlab.org/

Genes (126):
- AGTPBP1 (ATP/GTP binding carboxypeptidase 1)
- AIMP1 (aminoacyl tRNA synthetase complex interacting multifunctional protein 1)
- ARHGEF16 (Rho guanine nucleotide exchange factor 16)
- ARSL (arylsulfatase L)
- AS3MT (arsenite methyltransferase)
- AVPR2 (arginine vasopressin receptor 2)
- BAGE5 (BAGE family member 5)
- BBS2 (Bardet-Biedl syndrome 2)
- BNC1 (basonuclin zinc finger protein 1)
- C4A (complement C4A (Chido/Rodgers blood group))
- C4BPA (complement component 4 binding protein alpha)
- CAD (carbamoyl-phosphate synthetase 2, aspartate transcarbamylase, and dihydroorotase)
- CBS (cystathionine beta-synthase)
- CCR8 (C-C motif chemokine receptor 8)
- CD302 (CD302 molecule)
- CDK1 (cyclin dependent kinase 1)
- CDKN1A (cyclin dependent kinase inhibitor 1A)
- CHIA (chitinase acidic)
- CNGB1 (cyclic nucleotide gated channel subunit beta 1)
- CPT1B (carnitine palmitoyltransferase 1B)
- CUL4B (cullin 4B)
- CYP1A1 (cytochrome P450 family 1 subfamily A member 1)
- CYP1A2 (cytochrome P450 family 1 subfamily A member 2)
- CYP2B6 (cytochrome P450 family 2 subfamily B member 6)
- CYP2E1 (cytochrome P450 family 2 subfamily E member 1)
- D6R9X7
- EGFLAM (EGF like, fibronectin type III and laminin G domains)
- EPHX1 (epoxide hydrolase 1)
- ERCC2 (ERCC excision repair 2, TFIIH core complex helicase subunit)
- FHIT (fragile histidine triad diadenosine triphosphatase)
- FOLH1 (folate hydrolase 1)
- FOXK1 (forkhead box K1)
- GPR180 (G protein-coupled receptor 180)
- GRHL1 (grainyhead like transcription factor 1)
- GSTM1 (glutathione S-transferase mu 1)
- GSTO1 (glutathione S-transferase omega 1)
- GSTP1 (glutathione S-transferase pi 1)
- GSTT1 (glutathione S-transferase theta 1)
- H2AC18 (H2A clustered histone 18)
- H2AC20 (H2A clustered histone 20)
- H2AX (H2A.X variant histone)
- H2BC21 (H2B clustered histone 21)
- H4C1 (H4 clustered histone 1)
- H4C11 (H4 clustered histone 11)
- H4C12 (H4 clustered histone 12)
- H4C13 (H4 clustered histone 13)
- H4C14 (H4 clustered histone 14)
- H4C15 (H4 clustered histone 15)
- H4C16 (H4 histone 16)
- H4C2 (H4 clustered histone 2)
- H4C3 (H4 clustered histone 3)
- H4C4 (H4 clustered histone 4)
- H4C5 (H4 clustered histone 5)
- H4C6 (H4 clustered histone 6)
- H4C8 (H4 clustered histone 8)
- H4C9 (H4 clustered histone 9)
- HCK (HCK proto-oncogene, Src family tyrosine kinase)
- HMGB3 (high mobility group box 3)
- HPGDS (hematopoietic prostaglandin D synthase)
- HPRT1 (hypoxanthine phosphoribosyltransferase 1)
- HSPA14 (heat shock protein family A (Hsp70) member 14)
- HSPA2 (heat shock protein family A (Hsp70) member 2)
- HSPA4 (heat shock protein family A (Hsp70) member 4)
- INO80B (INO80 complex subunit B)
- KIAA0753 (KIAA0753)
- L1CAM (L1 cell adhesion molecule)
- MACROH2A1 (macroH2A.1 histone)
- MCM6 (minichromosome maintenance complex component 6)
- MDS2 (myelodysplastic syndrome 2 translocation associated)
- MIER1 (MIER1 transcriptional regulator)
- MIXL1 (Mix paired-like homeobox)
- MMD (monocyte to macrophage differentiation associated)
- MN1 (MN1 proto-oncogene, transcriptional regulator)
- MNT (MAX network transcriptional repressor)
- MPG (N-methylpurine DNA glycosylase)
- MTHFR (methylenetetrahydrofolate reductase)
- MTR (5-methyltetrahydrofolate-homocysteine methyltransferase)
- MTRR (5-methyltetrahydrofolate-homocysteine methyltransferase reductase)
- NAT2 (N-acetyltransferase 2)
- NINL (ninein like)
- NPB (neuropeptide B)
- NR2F1 (nuclear receptor subfamily 2 group F member 1)
- NUAK1 (NUAK family kinase 1)
- OGG1 (8-oxoguanine DNA glycosylase)
- P4HTM (prolyl 4-hydroxylase, transmembrane)
- PCSK5 (proprotein convertase subtilisin/kexin type 5)
- PDCD10 (programmed cell death 10)
- PES1 (pescadillo ribosomal biogenesis factor 1)
- PGBD3 (piggyBac transposable element derived 3)
- PGBD5 (piggyBac transposable element derived 5)
- PHC3 (polyhomeotic homolog 3)
- PHF5A (PHD finger protein 5A)
- PIGA (phosphatidylinositol glycan anchor biosynthesis class A)
- POLR2C (RNA polymerase II subunit C)
- POLR3E (RNA polymerase III subunit E)
- PPIG (peptidylprolyl isomerase G)
- PPP1R7 (protein phosphatase 1 regulatory subunit 7)
- PRINS (psoriasis associated non-protein coding RNA induced by stress)
- PRND (prion like protein doppel)
- RAD51 (RAD51 recombinase)
- RET (ret proto-oncogene)
- RHOJ (ras homolog family member J)
- ROM1 (retinal outer segment membrane protein 1)
- RPL29 (ribosomal protein L29)
- RUNX1T1 (RUNX1 partner transcriptional co-repressor 1)
- SAMHD1 (SAM and HD domain containing deoxynucleoside triphosphate triphosphohydrolase 1)
- SGF29 (SAGA complex associated factor 29)
- SHC2 (SHC adaptor protein 2)
- SHPK (sedoheptulokinase)
- STYX (serine/threonine/tyrosine interacting protein)
- SUMF2 (sulfatase modifying factor 2)
- TCTA (T cell leukemia translocation altered)
- TIE1 (tyrosine kinase with immunoglobulin like and EGF like domains 1)
- TIMM8A (translocase of inner mitochondrial membrane 8A)
- TLR1 (toll like receptor 1)
- TMEM201 (transmembrane protein 201)
- TP53 (tumor protein p53)
- TRIM24 (tripartite motif containing 24)
- TRIP12 (thyroid hormone receptor interactor 12)
- TSHZ1 (teashirt zinc finger homeobox 1)
- UBA2 (ubiquitin like modifier activating enzyme 2)
- USE1 (unconventional SNARE in the ER 1)
- XRCC1 (X-ray repair cross complementing 1)
- XRCC3 (X-ray repair cross complementing 3)
- XRCC6 (X-ray repair cross complementing 6)
- ZG16 (zymogen granule protein 16)

Set: Micronucleus
